# SPART-AS1

Organism: Homo sapiens
Source: Enrichr library lncHUB lncRNA Co-Expression
Set type: genes whose expression correlates most with the named gene across public RNA-seq samples
Resource: https://amp.pharm.mssm.edu/lnchub/

Genes (100):
- ACCS (1-aminocyclopropane-1-carboxylate synthase homolog (inactive))
- ACCSL (1-aminocyclopropane-1-carboxylate synthase homolog (inactive) like)
- AGPAT1 (1-acylglycerol-3-phosphate O-acyltransferase 1)
- ALX1 (ALX homeobox 1)
- ANKRD28 (ankyrin repeat domain 28)
- ARMH1 (armadillo like helical domain containing 1)
- ATP8B4 (ATPase phospholipid transporting 8B4 (putative))
- BAHCC1 (BAH domain and coiled-coil containing 1)
- C12orf76 (chromosome 12 open reading frame 76)
- C16orf96 (chromosome 16 open reading frame 96)
- CA14 (carbonic anhydrase 14)
- CABLES1 (Cdk5 and Abl enzyme substrate 1)
- CAPN3 (calpain 3)
- CATSPERE (catsper channel auxiliary subunit epsilon)
- CCDC169 (coiled-coil domain containing 169)
- CCDC200 (coiled-coil domain containing 200)
- CHST12 (carbohydrate sulfotransferase 12)
- CLCN7 (Cl-/H+ antiporter 7)
- CLEC11A (C-type lectin domain containing 11A)
- CSF3R (colony stimulating factor 3 receptor)
- DET1 (DET1 partner of COP1 E3 ubiquitin ligase)
- DIPK1B (divergent protein kinase domain 1B)
- DISC1 (DISC1 scaffold protein)
- EFCAB5 (EF-hand calcium binding domain 5)
- FAM186B (family with sequence similarity 186 member B)
- FAM193A (family with sequence similarity 193 member A)
- FAM228B (family with sequence similarity 228 member B)
- FAM229A (family with sequence similarity 229 member A)
- GAPDHS (glyceraldehyde-3-phosphate dehydrogenase, spermatogenic)
- GOLGA8H (golgin A8 family member H)
- GOLGA8K (golgin A8 family member K)
- GOLGA8N (golgin A8 family member N)
- GOLGA8O (golgin A8 family member O)
- GOLGA8Q (golgin A8 family member Q)
- GOLGA8R (golgin A8 family member R)
- GOLGA8T (golgin A8 family member T)
- GPR143 (G protein-coupled receptor 143)
- GYPC (glycophorin C (Gerbich blood group))
- HACD1 (3-hydroxyacyl-CoA dehydratase 1)
- HPS4 (HPS4 biogenesis of lysosomal organelles complex 3 subunit 2)
- HSH2D (hematopoietic SH2 domain containing)
- HSPB2 (heat shock protein family B (small) member 2)
- KCNAB2 (potassium voltage-gated channel subfamily A regulatory beta subunit 2)
- LRMDA (leucine rich melanocyte differentiation associated)
- LRRC37B (leucine rich repeat containing 37B)
- LRRN4CL (LRRN4 C-terminal like)
- MED12 (mediator complex subunit 12)
- MITF (melanocyte inducing transcription factor)
- MLANA (melan-A)
- MPO (myeloperoxidase)
- MPV17 (mitochondrial inner membrane protein MPV17)
- MYEF2 (myelin expression factor 2)
- MYO9B (myosin IXB)
- NFE2 (nuclear factor, erythroid 2)
- NPIPB13 (nuclear pore complex interacting protein family, member B13)
- NPIPB2 (nuclear pore complex interacting protein family member B2)
- NPIPB3 (nuclear pore complex interacting protein family member B3)
- NPIPB5 (nuclear pore complex interacting protein family member B5)
- NPIPB6 (nuclear pore complex interacting protein family member B6)
- NPIPB8 (nuclear pore complex interacting protein family member B8)
- NPIPB9 (nuclear pore complex interacting protein family member B9)
- NRROS (negative regulator of reactive oxygen species)
- PAX3 (paired box 3)
- PHACTR1 (phosphatase and actin regulator 1)
- PKNOX2 (PBX/knotted 1 homeobox 2)
- PPT2 (palmitoyl-protein thioesterase 2)
- PPT2-EGFL8 (PPT2-EGFL8 readthrough (NMD candidate))
- PRR3 (proline rich 3)
- PRSS57 (serine protease 57)
- RAB44 (RAB44, member RAS oncogene family)
- RGS20 (regulator of G protein signaling 20)
- RNF220 (ring finger protein 220)
- RNF24 (ring finger protein 24)
- RTTN (rotatin)
- SEC31B (SEC31 homolog B, COPII component)
- SETDB2 (SET domain bifurcated histone lysine methyltransferase 2)
- SLC24A5 (solute carrier family 24 member 5)
- SLC27A1 (solute carrier family 27 member 1)
- SNHG32 (small nucleolar RNA host gene 32)
- SOX10 (SRY-box transcription factor 10)
- SPART (spartin)
- SPDYE3 (speedy/RINGO cell cycle regulator family member E3)
- SPN (sialophorin)
- ST3GAL6 (ST3 beta-galactoside alpha-2,3-sialyltransferase 6)
- STAT5A (signal transducer and activator of transcription 5A)
- STRADA (STE20 related adaptor alpha)
- TEC (tec protein tyrosine kinase)
- TEX52 (testis expressed 52)
- TGFBRAP1 (transforming growth factor beta receptor associated protein 1)
- TSSK3 (testis specific serine kinase 3)
- ZKSCAN7 (zinc finger with KRAB and SCAN domains 7)
- ZKSCAN8 (zinc finger with KRAB and SCAN domains 8)
- ZMYM3 (zinc finger MYM-type containing 3)
- ZNF333 (zinc finger protein 333)
- ZNF362 (zinc finger protein 362)
- ZNF439 (zinc finger protein 439)
- ZNF496 (zinc finger protein 496)
- ZNF660 (zinc finger protein 660)
- ZNF70 (zinc finger protein 70)
- ZSCAN26 (zinc finger and SCAN domain containing 26)
